PMC5120305-srep37140-s2.xls-HRG Activation-ATF3 ATF3
Homo sapiens, Enrichr library Rummagene transcription factors

Study: PMC5120305
Set type: gene sets mined from supplementary tables of open-access papers
Resource: https://rummagene.com/

Genes (108):
ATF3, BATF, BCL3, BCLAF1, BDP1, BHLHE40, BRCA1, BRF1, BRF2, CCNT2, CEBPB, CHD2, CTBP2, CTCF, E2F1, E2F4, E2F6, EGR1, ELF1, ELK4, EP300, ESR1, ESRRA, FOS, FOSL1,
FOSL2, FOXA1, GABPA, GATA2, GATA3, GTF2B, GTF2F1, HDAC2, HDAC8, HMGN3, HNF4G, HSF1, IRF1, IRF3, JUN, JUNB, JUND, KAT2A, MAFF, MAFK, MAX, MEF2A, MEF2C, MXI1, NFE2,
NFKB1, NFYA, NFYB, NR1H3, NR2C2, NR3C1, NR4A1, NRF1, PAX5, PBX3, POLR3A, PRDM1, RAD21, REST, RFX5, RXRA, SETDB1, SIN3A, SIRT6, SIX5, SMARCA4, SMARCB1, SMARCC1, SMARCC2, SMC3,
SP1, SP2, SREBF1, SREBF2, SRF, STAT1, STAT2, STAT3, SUZ12, TAF1, TAF1L, TAF7, TAL1, TBP, TCF12, TCF4, TF, TFAP2A, TFAP2C, THAP1, TRIM28, USF1, USF2, WRNIP1, XRCC4,
YY1, ZBTB33, ZBTB7A, ZEB1, ZNF143, ZNF263, ZNF274, ZZZ3
